# ITK (IL2 inducible T cell kinase)

Organism: Homo sapiens
Source: KEA3, PhosphoNetworks.rawKSI library
Content: substrates found on protein microarrays (PhosphoNetworks)

Substrates (23):
TOX, PLCD4, TBC1D10B, RSBN1, RAG2, MYRF, TMIGD2, CSNK1G2, TOE1, CSRP3, NDUFB4, EXOSC7, WDR45B, EIF4B, HLCS, EZH1, MYF6, CDK9, ZNF221, NFATC4, L3MBTL3, AIRE, NEUROD1
